Set: PMC3068086__F4
Species: Homo sapiens
Database: Harmonizome dataset PFOCR Pathway Figure Associations 2024
Description: Coordinately up-regulated TCA cycle genes in CD8+ T cells from the VIR group (VIR versus LTNP) illustrated in TCA cycle pathway from Kyoto Encyclopedia of Genes and Genomes (KEGG; http://www.genome.jp/kegg/) (Pathway Figure Optical Character Recognition, )
Study: PMC3068086
Link: https://pfocr.wikipathways.org/figures/PMC3068086__F4.html
Set type: pathway
Association: protein-pathway associations extracted from figures in published literature
Measurement: association by literature curation

Genes (10):
MDH1, MDH2, OGDH, SDHC, IDH2, MAPDA, ACLY, IDH3G, SUCLG2, PCK2
